Organism: Homo sapiens
Source: Harmonizome dataset NURSA Protein Complexes
Set type: protein complex
Association: protein-protein complex associations by identification of protein in complex recovered using IP-MS
Measurement: protein complex by immuno-precipitation followed by mass spectrometry

Genes (82):
ACTB, ALYREF, BCAS2, BYSL, CDK9, CHD8, CLTC, COIL, CSTA, DBT, DCD, DDX17, DDX21, DIDO1, DKC1, DLST, EEF1A2, EXOSC6, FBN3, FIP1L1, FLNA, GATAD2B, HCFC1, HMBOX1, HNRNPM,
HNRNPR, HNRNPU, HSPA1B, HSPA5, HSPA8, HSPA9, ILF3, KGD4, LMNA, MATR3, MDC1, MKI67, NOL4L, NOLC1, NOP56, NPM1, NUCLEOLIN, NUMA1, OGDH, PACSIN2, POLR1A, POLR1G, POLR2E, PRPF3, PRRC2C,
RACGAP1, RBM25, RBM39, RFC1, RIF1, RPL24, RPL3, RPLP2, RPS27A, RPS3, RUVBL2, SENP3, SEPTIN9, SFPQ, SLTM, SMARCC1, SMARCC2, SPTAN1, SPTBN1, SUPT16H, TARDBP, TCOF1, TOP2A, TP53BP1, TPR,
TUBB, TUBB2A, TUBB3, TUBB4B, UBA52, VPS13C, ZNF335

Set: BL2737 (ZNF335)
